# Pancreas_Cavard09_736genes

Organism: Homo sapiens
Source: GeneSigDB
Tissue: Pancreas
Study organism: Human
Platform: Agilent_Human1Av2
Source paper: PMID 19235837, TableS2a1

Table S2a list of 969 genes  736 of which were
statistically up-regulated by more than 2.5-fold relative
to normal pancreas

Genes (555):
ABCC1, ACOT7, ACSF2, ACTR6, ACVR1, ACYP1, ACYP2, ADCY2, ADGRA2, ADK, ADRA2C, AFAP1L2, AGL, AHSA2P, AIG1, AKAP11, ALS2, AMACR, ANKK1, ANKRD36B, ANXA6, AP2B1, APLP2, ARHGEF3, ARL2BP,
ARL3, ARL4A, ARMCX1, ARMCX3, ARNT2, ARPC2, ASB3, ASCC3, ASF1A, ASGR1, ASXL1, ATF2, ATF7IP2, ATOX1, ATP1B3, ATP5F1E, ATP6V0B, ATP6V1C1, ATP6V1G1, ATP6V1H, AUTS2, AXIN2, B4GALT4, BAZ2B, BBS2,
BBX, BCL6, BECN1, BLVRA, BMI1, BMP7, BNIP3L, BRF2, BTAF1, BTBD1, BTG3, BUB3, C1D, C1GALT1C1, C7orf25, CA4, CAB39, CADPS, CALM2, CAMTA1, CAPN10, CAPN7, CAPS, CASP9, CAST,
CBLB, CBX3, CCAR1, CCDC170, CCT6B, CD200, CDC14B, CDC42EP3, CDH11, CDK5RAP2, CDKN1C, CDS2, CEMIP2, CEP15, CETN1, CETN2, CGRRF1, CHL1, CHN1, CHST1, CHST11, CIART, CKLF, CLDN5, CLIC1,
CLK2, CNOT2, CNOT8, COL13A1, COL4A6, COPS4, COX11, CPEB4, CPSF2, CPT1C, CRABP2, CRLS1, CRYZ, CSNK1A1, CSNK1A1L, CSRP2, CSTB, CTNNA1, CTNNB1, CTNNBL1, CTSB, CUL5, CXCR4, CYB5R2, CYRIB,
DACH1, DBN1, DCXR, DDAH2, DDB2, DDX24, DDX5, DHCR7, DHFR, DIAPH2, DIRAS3, DKK4, DMRT2, DMTF1, DNAH9, DNM1L, DPYD, DR1, DTX3, DUT, DVL2, DYM, DYRK1A, DZIP3, ECHS1,
EDN3, EFL1, EFNA3, EIF4E, EIF4G2, EIF4G3, ELMOD2, EMILIN2, ENPP2, ENPP3, EPM2AIP1, ETV4, ETV5, EVI2A, FADS1, FADS2, FBH1, FBXL7, FBXO15, FBXO30, FBXO32, FCHSD2, FEZ2, FLRT3, FMNL2,
FN1, FNBP4, FNTB, FOCAD, FOSL2, FSIP2, FYN, FZD10, FZD7, GABARAPL2, GADD45A, GALNT3, GBE1, GCC2, GCM1, GNAI1, GNB1, GOPC, GPD1L, GPRASP2, GRN, GRPEL2, GSKIP, GSS, GTF2E1,
GTF3C1, H3-3A, HABP4, HAND2, HARS2, HAT1, HDAC2, HECTD1, HEY1, HEY2, HIBADH, HK1, HMGB1, HOXB2, HOXB5, HOXB6, HOXC5, HOXC9, HPGD, HPS4, HSBP1, HSDL1, HSF2, ID2, IER5,
IFI44, IFNGR2, IGF2R, IGFBP3, IGFBP7, ITK, ITM2C, ITPR1, JAG1, JAM2, KIFBP, KLF7, KLHL5, KLHL8, KLHL9, LAMA2, LAMA3, LAMP1, LAMP5, LAMTOR5, LAPTM4A, LGALS1, LIX1, LMO4, LPIN1,
LRCH2, LRRC20, LRRFIP2, LSAMP, LUC7L, MAFG, MAGED2, MAGI1, MAL2, MALT1, MAP1LC3B, MAP2K1, MAP3K7, MAP3K8, MAP4K4, MAP4K5, MAP6, MAP9, MATR3, MCM3, MCM6, MDK, MFN2, MGLL, MGST2,
MGST3, MIMS2, MKKS, MMD, MMP2, MMP28, MPDZ, MPP1, MRPL1, MRPL33, MRPL46, MRTFB, MSI2, MSRA, MSRB2, MT3, MUM1, MYEF2, MYH11, MYO10, MYO9A, NAP1L1, NAV2, NCKAP1, NDUFA5,
NDUFA8, NECTIN3, NEDD1, NEK3, NET1, NFAT5, NFIA, NIPA2, NIPSNAP1, NIPSNAP3A, NISCH, NKAIN2, NKTR, NMNAT2, NNT, NOTCH2, NOTUM, NPNT, NPTX2, NRXN3, NTNG2, NUP133, OCRL, OGDHL, OLFML3,
OSBPL6, OXSR1, PAIP2, PAX4, PCBP4, PCCA, PCDH7, PCNA, PDCL, PDE6A, PDXK, PEPD, PEX14, PEX3, PFDN4, PFKM, PFN2, PGK1, PGRMC1, PHF13, PHLDA1, PIGB, PIM1, PKM, PKP4,
PLCB3, PLCE1, PLEKHA5, PLRG1, PLS3, PNMA1, PNMT, POGLUT2, POLB, POLI, POLK, PON2, PPARA, PPFIBP2, PPHLN1, PPIL4, PPP1R2, PPP3CC, PRDM1, PRDX2, PRKAR1A, PRKCZ, PRKRA, PRXL2A, PSD3,
PSMB4, PTCD2, PTPRG, PXK, PYGL, QPCT, RACGAP1, RAD21, RALBP1, RANBP3, RAPGEF3, RASL11A, RASL11B, RB1, RBBP4, RBM24, RBMS1, RBP1, RCBTB1, RCN2, RECK, RGS13, RGS5, RHEB, RIMS3,
RNASEL, RNF139, RNF6, RNF7, ROBO3, ROCK2, RORA, RRAGA, RTF2, RUVBL1, RYK, S100A11, S100A6, SACS, SAP30, SASH1, SC5D, SCML1, SCRN1, SEC23A, SELENBP1, SGCB, SH2D4A, SIAH1, SLC15A4,
SLC17A5, SLC1A5, SLC20A2, SLC22A23, SLC24A1, SLC24A3, SLC24A4, SLC25A13, SLC25A14, SLC25A24, SLC25A4, SLC26A11, SLC26A2, SLC2A12, SLC35A1, SLC35A5, SLC35G6, SLC39A6, SLC3A2, SLC40A1, SLC52A2, SLC7A8, SLITRK2, SLU7, SMAD3,
SMARCA4, SMNDC1, SMPX, SMURF2, SNAPC1, SNAPC5, SNCAIP, SNTB1, SNURF, SNX10, SON, SP5, SPRY4, SPTLC1, SQLE, SRP14, SS18, ST3GAL5, STAG2, STARD3, STARD3NL, STK38, STRAP, STX2, STX7,
SUMO3, SUPV3L1, SUSD1, SUZ12, SYT6, TANK, TARDBP, TARS3, TAX1BP1, TBC1D14, TBCA, TBCE, TBK1, TBX3, TCAP, TCF7, TCN2, TERF2IP, TFCP2, TFE3, TFRC, TGFA, TGFBR3, THSD1, TIMELESS,
TLL1, TMEFF2, TMEM25, TMEM44, TMEM45B, TMEM74B, TMSB10, TNFRSF11B, TNFRSF1B, TNFRSF25, TPD52L1, TPR, TRAM1L1, TRIM2, TRIM4, TSPAN5, TSPYL5, TTC8, TTLL1, TUBD1, TWIST2, UBE2E2, UBE2N, UCK2, UGCG,
UNG, USP1, USP11, USP15, UXS1, VIM, WBP4, WDR7, WIF1, WSB1, XPOT, XRCC5, YEATS2, YWHAZ, ZAP70, ZCCHC14, ZDHHC17, ZFR, ZNF12, ZNF184, ZNF185, ZNF207, ZNF230, ZNF3, ZNF442,
ZNF462, ZNF529, ZNF567, ZNF600, ZSCAN26
